# Urinary incontinence

Organism: Homo sapiens
Source: Enrichr library PheWeb 2019
Set type: genes mapped to variants associated with a trait
Resource: http://pheweb.sph.umich.edu/

Genes (23):
AC016757.3, BACH2, CCDC85A, DMRT2, EFHD1, ENTHD1, ERFE, GALNT10, GIGYF2, HNF4G, ILKAP, KCNQ3, KCNT2, LPAR3, MT1E, NCAM2, NGEF, PEX10, PMS2, PTPN3, RP11-497E19.2, SCG5, TPRG1
